GO term: mechanosensitive monoatomic cation channel activity
Species: Rattus norvegicus
Database: Gene Ontology annotations
Description: Enables the transmembrane transfer of a monoatomic cation by a channel that opens in response to a mechanical stress.
Identifier: GO:0140135
Synonyms: mechanically-gated cation channel activity
Parent terms: is a monoatomic cation channel activity; is a mechanosensitive monoatomic ion channel activity
Child terms with annotated genes: stretch-activated, monoatomic cation-selective, calcium channel activity (1); mechanosensitive potassium channel activity (3)
Aspect: molecular function
Evidence codes: IBA biological aspect of ancestor; IEA electronic annotation; ISO sequence orthology; ISS sequence or structural similarity

Genes annotated directly (4):
- Piezo2 (piezo-type mechanosensitive ion channel component 2): enables, IBA; ISO
- Tmem63b (transmembrane protein 63B): enables, ISO
- Tmem150c (transmembrane protein 150C): enables, ISS; IEA; ISO
- Piezo1 (piezo-type mechanosensitive ion channel component 1): enables, IBA; ISO

Further genes annotated to more specific terms (4):
Kcnk4, Kcnk2, Kcnk10, Trpv4
